# early endosome membrane

Organism: Sus scrofa
Source: Gene Ontology annotations
Aspect: cellular component
Evidence codes: IBA biological aspect of ancestor; IDA direct assay; IEA electronic annotation; ISS sequence or structural similarity

The lipid bilayer surrounding an early endosome.

Genes annotated directly (7):
- ANXA1 (annexin A1): located in, IDA PMID:8885232
- ARF6 (ADP ribosylation factor 6): located in, ISS; IEA
- CFTR (CF transmembrane conductance regulator): located in, IEA; ISS
- GPR65 (G protein-coupled receptor 65): is active in, IEA | located in, IEA
- RAB14 (RAB14, member RAS oncogene family): is active in, IEA | located in, ISS; IEA
- RAB5A (RAB5A, member RAS oncogene family): located in, ISS; IEA
- SLC31A1 (solute carrier family 31 member 1): located in, ISS; IEA

Genes annotated directly: located in, IEA (106):
- PDLIM4 (PDZ and LIM domain 4)
- DNAJC13 (DnaJ heat shock protein family (Hsp40) member C13)
- PLD3 (phospholipase D family member 3)
- PI4K2B (phosphatidylinositol 4-kinase type 2 beta)
- LOC100518860
- TMEM63A (transmembrane protein 63A)
- PML (PML nuclear body scaffold)
- ABCA7 (ATP binding cassette subfamily A member 7)
- SNX30 (sorting nexin family member 30)
- ARL8B (ADP ribosylation factor like GTPase 8B)
- PLA2G4E (phospholipase A2 group IVE)
- RAB11FIP5 (RAB11 family interacting protein 5)
- GGA2 (golgi associated, gamma adaptin ear containing, ARF binding protein 2)
- SNX1 (sorting nexin 1)
- MMGT1 (membrane magnesium transporter 1)
- LOC100522401 (WASH complex subunit 2A)
- PI4K2A (phosphatidylinositol 4-kinase type 2 alpha)
- GGA1 (golgi associated, gamma adaptin ear containing, ARF binding protein 1)
- STX7 (syntaxin 7)
- TMEM63B (transmembrane protein 63B)
- LOC100152536 (ATP binding cassette subfamily C member 4 (PEL blood group))
- RAB4A (RAB4A, member RAS oncogene family)
- NTRK1 (neurotrophic receptor tyrosine kinase 1)
- UBXN6 (UBX domain protein 6)
- CLN3 (CLN3 lysosomal/endosomal transmembrane protein, battenin)
- PLEKHF2 (pleckstrin homology and FYVE domain containing 2)
- ABCB6 (ATP binding cassette subfamily B member 6)
- EHD1 (EH domain containing 1)
- SNX4 (sorting nexin 4)
- SNX19 (sorting nexin 19)
- TMEM207 (transmembrane protein 207)
- NEU3 (neuraminidase 3)
- SNX2 (sorting nexin 2)
- ATP11C (ATPase phospholipid transporting 11C)
- LOC106505329
- HGS (hepatocyte growth factor-regulated tyrosine kinase substrate)
- RUFY1 (RUN and FYVE domain containing 1)
- STAM (signal transducing adaptor molecule)
- RAB21 (RAB21, member RAS oncogene family)
- GPNMB (glycoprotein nmb)
- CD274 (CD274 molecule)
- INPP5B (inositol polyphosphate-5-phosphatase B)
- MAPKAP1 (MAPK associated protein 1)
- PMEPA1 (prostate transmembrane protein, androgen induced 1)
- VAMP8 (vesicle associated membrane protein 8)
- SLC9A3 (solute carrier family 9 member A3)
- EPHB1 (EPH receptor B1)
- LAMP3 (lysosome associated membrane protein 3)
- BOK (BCL2 family apoptosis regulator BOK)
- EPHA8 (EPH receptor A8)
- VPS41 (VPS41 subunit of HOPS complex)
- RAB5C (RAB5C, member RAS oncogene family)
- SH3GL1 (SH3 domain containing GRB2 like 1, endophilin A2)
- TPCN1 (two pore segment channel 1)
- TMEM163 (transmembrane protein 163)
- LOC102167784
- MARCHF3 (membrane associated ring-CH-type finger 3)
- PSEN1 (presenilin 1)
- ATP11B (ATPase phospholipid transporting 11B (putative))
- TMEM9B (TMEM9 domain family member B)
- LOC110255845
- SNX6 (sorting nexin 6)
- STX12 (syntaxin 12)
- PIKFYVE (phosphoinositide kinase, FYVE-type zinc finger containing)
- SNX13 (sorting nexin 13)
- CLIP3 (CAP-Gly domain containing linker protein 3)
- LAMP5 (lysosomal associated membrane protein family member 5)
- EEA1 (early endosome antigen 1)
- ATP13A3 (ATPase 13A3)
- TECPR1 (tectonin beta-propeller repeat containing 1)
- MR1 (major histocompatibility complex, class I-related)
- RAB4B (RAB4B, member RAS oncogene family)
- NTRK2 (neurotrophic receptor tyrosine kinase 2)
- SPHK1 (sphingosine kinase 1)
- NSG1 (neuronal vesicle trafficking associated 1)
- SLC15A4 (solute carrier family 15 member 4)
- WASHC1 (WASH complex subunit 1)
- ENTREP1 (endosomal transmembrane epsin interactor 1)
- CLVS2 (clavesin 2)
- RAB44 (RAB44, member RAS oncogene family)
- SYNDIG1 (synapse differentiation inducing 1)
- VTI1B (vesicle transport through interaction with t-SNAREs 1B)
- OR51E2
- SNX7 (sorting nexin 7)
- APPL2 (adaptor protein, phosphotyrosine interacting with PH domain and leucine zipper 2)
- INPP4A (inositol polyphosphate-4-phosphatase type I A)
- GGA3 (golgi associated, gamma adaptin ear containing, ARF binding protein 3)
- KCNH1 (potassium voltage-gated channel subfamily H member 1)
- SORL1 (sortilin related receptor 1)
- SNX16 (sorting nexin 16)
- EPHA4 (EPH receptor A4)
- MTMR2 (myotubularin related protein 2)
- CDC50A (cell division cycle 50 P4-ATPase accessory subunit A)
- ATP9A (ATPase phospholipid transporting 9A)
- CLCN3 (chloride voltage-gated channel 3)
- NAPEPLD (N-acyl phosphatidylethanolamine phospholipase D)
- SLC1A1 (solute carrier family 1 member 1)
- SNX27 (sorting nexin 27)
- OCRL (OCRL inositol polyphosphate-5-phosphatase)
- SLC39A14 (solute carrier family 39 member 14)
- DAGLA (diacylglycerol lipase alpha)
- WIPI1 (WD repeat domain, phosphoinositide interacting 1)
- SORCS2 (sortilin related VPS10 domain containing receptor 2)
- PLPP2 (phospholipid phosphatase 2)
- CLVS1 (clavesin 1)
- STAM2 (signal transducing adaptor molecule 2)

Genes annotated directly: is active in, IEA (4):
- APP (amyloid beta precursor protein)
- PPP1R21 (protein phosphatase 1 regulatory subunit 21)
- SLC35D3 (solute carrier family 35 member D3)
- TLR9 (toll like receptor 9)

Genes annotated directly: is active in, IBA | located in, IEA (13):
- DOP1B (DOP1 leucine zipper like protein B)
- WDR91 (WD repeat domain 91)
- SNX8 (sorting nexin 8)
- ZFYVE28 (zinc finger FYVE-type containing 28)
- SNX20 (sorting nexin 20)
- MARCHF8 (membrane associated ring-CH-type finger 8)
- LDLRAD4 (low density lipoprotein receptor class A domain containing 4)
- SNX21 (sorting nexin family member 21)
- TMEM184A (transmembrane protein 184A)
- MON2 (MON2 homolog, regulator of endosome-to-Golgi trafficking)
- MARCHF1 (membrane associated ring-CH-type finger 1)
- ZFYVE9 (zinc finger FYVE-type containing 9)
- ZFYVE16 (zinc finger FYVE-type containing 16)

Further genes annotated to more specific terms (1):
GRIPAP1

Identifier: GO:0031901
Parent terms: is a endosome membrane; part of early endosome
Child terms with annotated genes: cytoplasmic side of early endosome membrane (2); postsynaptic early endosome membrane (1)
